# ZNF385A (zinc finger protein 385A)

Organism: Homo sapiens
Source: ChEA3 tissue library, hematopoietic
Content: genes co-expressed with the factor in samples of this tissue

Co-expressed genes (300):
CTSZ, SPI1, EFHD2, UNC93B1, SH3BP1, COTL1, STAC3, RARA, TCIRG1, APOBR, ZBTB7B, PLXNB2, VASP, ARHGEF10L, WAS, CARD9, GRINA, PSAP, PPP1R9B, PRKACA, ARAP1, ZYX, GMIP, CSK, CFP,
KIFC2, VSIR, RAB5C, INPPL1, GRN, SAMHD1, ARRB2, GAA, SIRPA, MS4A14, RNPEPL1, OGFR, ITGB2, RNF166, TNFAIP2, CD93, MAN2B1, EHBP1L1, PNPLA6, S100A4, MYO1F, ANTKMT, MAFB, IMPDH1, TNFRSF1B,
TGFB1, FGR, KCNQ1, CHMP4B, CST3, PPP1R12C, GNAI2, STX11, BCL6, ABCD1, MPEG1, HK3, MYO1G, ZNF467, NPEPL1, GNB2, ARHGEF1, SH3BP2, PLPPR2, NCOR2, TYMP, STK10, FMNL1, ESRRA, ZFP36,
ELF4, KLF4, DOK2, LYZ, FLNA, MS4A6A, TYK2, ARHGDIA, HTR7, NFAM1, CSF1R, FCGR2C, PLEKHM2, PLCB2, RELT, RXRA, MGAT1, CLASRP, CYBA, MAP7D1, PRKCD, HDAC10, MAP3K11, ATP6V0C, NDOR1,
IL10RA, ITGAL, AIFM3, PRLR, JUNB, DCAF15, ZNF503, LTB4R2, ZMYND15, CLCN7, AKIRIN2, PITPNM1, ABHD17A, RPS6KA4, SBNO2, IL13RA1, TLR2, MIDN, RP13-128O4.3, FGL2, SH2B2, SLC15A3, CORO1B, CD1D, HCK,
LMNA, PKN1, CD300E, NBEAL2, CD68, DAGLA, FRAT1, CEBPB, LRRC25, CCDC88B, CTSD, ARHGAP45, ANAPC2, RP11-74C1.2, MARK2, PFN1, CD4, GRK2, CENPB, GAS7, EMILIN2, CTSS, RGS19, LILRA1, TMEM170B,
THEMIS2, ARHGAP4, ADGRA2, NFKBIZ, HLA-B, PLEKHO2, DGKZ, SERPINA1, TTYH3, SSBP4, LFNG, DNM2, NOD2, PGAM1, CTD-3214H19.16, HSPA7, RNH1, NSMF, TMEM259, KLF2, ARL8A, APLP2, MS4A6E, HEXB, CORO1A,
BCL3, KCNC3, CAMTA2, TKTL2, CMIP, SF3A2, MID1IP1, RP11-5A19.5, APH1A, ZNF865, IQSEC2, EMP3, HSF1, ATXN7L3, CSTA, USF2, RAB35, GSK3A, SIGLEC7, TLR4, FLII, PRR12, COL9A2, FURIN, HNRNPL,
CACNA2D3, PREX1, TLN1, RNASET2, OTUD1, GPX1, KLF16, CACNA2D4, ZNF598, MEF2D, UNC119, OR6C72P, RPS9, GJD3, RIN3, LYN, GPBAR1, ABR, GMEB2, ZNF316, DLG4, ACADVL, LILRB2, FBRS, TRAF7,
NACC2, ITPK1, VCAN, MTND4LP19, NADK, SDF4, CAPNS1, TPP1, MINK1, STRN4, MAPK7, PNPLA2, KCNAB2, TSKS, ARAP3, FCGR1CP, LRCH4, SLC12A9, FOSL2, ADCY7, TBC1D2, SMPDL3A, RP11-201K10.3, CD300LB, ACAA1,
RALY, DAZAP1, SIGLEC22P, PBX2, MYADM, FCN1, MBD6, SGK1, FCGR1BP, METRNL, NUCB1, REXO1, DNAJC5, TELO2, AKT1, SIRT7, RP5-966M1.6, CFL1, ARTN, TMEM102, U2AF2, CCR1, CIMAP1B, CAPN15, MSN,
UNC13D, CIC, ATP6AP1, KIAA0930, AP2A1, ABHD16B, ATXN2L, ERF, SLC25A10, TNFRSF10B, HLA-C, CD86, PRSS36, CEBPD, SLC6A6, ARPC1B, S100A10, RASGRP4, RHOT2, MAFG, ZC3H12A, SYMPK, ZNF710, NAPRT, LIMD2
